Disease: split hand-foot malformation 6
Species: Caenorhabditis elegans
Database: Alliance of Genome Resources disease annotations
Description: A split-hand/foot malformation that has material basis in homozygous mutation in the WNT10B gene on chromosome 12q13.
Identifier: DOID:0090026
Synonyms: Ectrodactyly, Autosomal Recessive; SHFM6
Parent terms: is a autosomal recessive disease; is a split hand-foot malformation
Evidence codes: IEA electronic annotation

Associated genes (1):
- lin-44 (Abnormal cell lineage protein 44): implicated via orthology, IEA based on WNT10B (Hsa)
